Organism: Caenorhabditis elegans
Source: WormEnrichr library Coexpression Predicted GO Biological Process 2018
Set type: genes predicted for the term from their co-expression with genes already linked to it

Genes (186):
aat-5, abt-2, abts-3, ace-2, aex-3, atgp-1, bar-1, bre-3, C18B12.4, C24A8.6, C38C3.4, cab-1, camt-1, catp-7, ccch-1, cdka-1, cebp-1, ceh-14, ceh-18, cfi-1, ckr-2, clp-1, clp-4, cpna-1, cpna-5,
csnk-1, cyld-1, daf-16, daf-4, daf-5, daf-8, dgk-1, dkf-2, dlk-1, dop-2, dop-5, dyn-1, egl-10, egl-2, egl-21, egl-4, egl-44, egl-8, etr-1, exc-5, exc-7, F10E7.9, F21D12.3, F54D1.6, fbxl-1,
flp-3, gar-2, gbb-1, gcy-12, gei-17, gid-2, glc-1, glo-4, gpa-7, gpb-1, gpcp-1, grk-2, hda-4, hif-1, hlh-11, hlh-30, hpo-11, ida-1, ipla-2, ist-1, jnk-1, jph-1, K09E9.4, kcc-2, kcnl-2,
kin-1, kin-2, kin-29, klf-1, kpc-1, let-23, let-756, lfe-2, lgc-39, lgc-50, lgc-56, lin-14, lin-59, lite-1, M03C11.1, marc-5, mdt-15, mef-2, mgl-2, mgl-3, mlk-1, mnk-1, nca-2, ncr-1, ncx-4,
nhl-2, nhr-6, nipi-3, nkb-1, nlp-14, nog-1, npr-28, nxf-1, odr-10, olrn-1, pad-1, par-1, pde-1, pde-2, pde-3, pde-4, pdfr-1, pitr-1, pkc-1, plc-1, plpp-1.1, ppm-2, prk-1, ptl-1, ptp-3,
qui-1, rabx-5, ras-1, rbc-1, rbf-1, rei-2, rig-6, rimb-1, saeg-1, sbt-1, scd-2, scpl-1, scrm-1, sek-1, siah-1, skn-1, slo-1, slo-2, sma-10, sma-9, snt-5, sod-4, swt-1, syd-1, syx-2,
tank-1, tat-2, tax-6, tbc-14, tbc-17, tbc-8, tom-1, tpa-1, trk-1, trp-2, tub-2, twk-7, ubc-8, unc-10, unc-103, unc-108, unc-11, unc-116, unc-13, unc-14, unc-16, unc-18, unc-2, unc-43, unc-51,
unc-53, unc-64, unc-7, unc-73, unc-79, unc-9, unc-94, vhp-1, Y47G6A.5, zfh-2, zfp-1

Gene set: positive regulation of protein metabolic process (GO:0051247)
